microtubule nucleation (GO:0007020)
Mus musculus, miEAA, GO Annotations indirect mature

microRNAs (54):
- mmu-miR-3085-3p
- mmu-miR-425-5p
- mmu-miR-466p-3p
- mmu-miR-1981-5p
- mmu-miR-466f-3p
- mmu-miR-466i-3p
- mmu-miR-3057-3p
- mmu-miR-466o-3p
- mmu-miR-466m-3p
- mmu-miR-324-3p
- mmu-miR-188-3p
- mmu-miR-26a-5p
- mmu-miR-466c-3p
- mmu-miR-669n
- mmu-miR-136-5p
- mmu-miR-3963
- mmu-miR-30e-5p
- mmu-miR-3475-3p
- mmu-miR-205-5p
- mmu-miR-761
- mmu-miR-15a-5p
- mmu-miR-466b-3p
- mmu-miR-466a-3p
- mmu-miR-3100-3p
- mmu-miR-759
- mmu-miR-129-1-3p
- mmu-miR-466e-3p
- mmu-miR-3064-5p
- mmu-miR-214-3p
- mmu-miR-466d-3p
- mmu-miR-297b-3p
- mmu-miR-331-3p
- mmu-miR-3971
- mmu-miR-677-5p
- mmu-miR-9-5p
- mmu-miR-592-5p
- mmu-miR-3110-5p
- mmu-miR-329-3p
- mmu-miR-297a-5p
- mmu-miR-223-3p
- mmu-miR-377-3p
- mmu-miR-5125
- mmu-miR-1b-5p
- mmu-miR-467g
- mmu-miR-19b-3p
- mmu-miR-7b-5p
- mmu-miR-1958
- mmu-miR-362-3p
- mmu-miR-124-3p
- mmu-miR-340-5p
- mmu-miR-129-2-3p
- mmu-miR-3076-3p
- mmu-miR-1971
- mmu-miR-758-3p
